Organism: Homo sapiens
Source: Rat Genome Database disease ontology annotations
Evidence codes: IAGP association of genotype and phenotype; ISS sequence or structural similarity

Genes annotated directly (1):
- CX3CR1 (C-X3-C motif chemokine receptor 1): IAGP from OMIM; IAGP from ClinVar PMID:25741868; ISS from MouseDO

Disease: age related macular degeneration 12
An age related macular degeneration conferred by mutation in the CX3CR1 gene on chromosome 3p22.
Identifier: DOID:0110024
Synonyms: ARMD12
Parent terms: is a age related macular degeneration
